GOBP_REGULATION_OF_BEHAVIOR
Mus musculus, MSigDB 2026.2.Mm, GO biological process

regulation of behavior

Exact source: GO:0050795

Members (130):
Grin2b Parp1 Mtnr1b Grpr Cckbr Mc3r Cartpt Grp Ceacam2 Crhr1 Cort Drd2 Gja1 Apoe Crhr2 Fam237b Htr1a Stra6 Shank3 Nts Per3 Esr2 Ghrl Cntnap4 Ptgds
Mecp2 Cnr1 Adrb1 Ptger2 Retn Nps Eif2ak4 Qrfp Rspo1 Gla Ahi1 Mbd5 Dgat1 Hoxa1 Mtor Ephb2 Fto Ada Nr2c2 Ptger3 Insr Ghsr Mdk Gad1 Nrxn1
Dlg4 Nr4a3 Drd3 Trpc2 Alb Htr2b Rxfp4 Htr1d Gria1 Npsr1 Opn3 Trh Tacr3 Penk Gpr171 Mchr1 Npas2 Csf2 Crh Cck Fxr1 Arrdc3 Fam237a Hcrtr2 Mef2c
Ttc21b Mc4r Ptger4 Aim2 Zfhx3 Baiap3 Ghrh Opn4 Adora1 Ins1 Hdac2 Slc24a4 Hdac4 Adora2a Insl5 Reln Ptger1 Pomc Il6 Ntsr1 Pmch Esp22 Ankrd26 Uts2 Casp1
Nmu Mc1r Drd1 Ift88 Nr3c1 Npy Cfap20 Gnai1 Oprl1 Stat3 Htr1b Oprk1 Nr1d1 Ins2 Kcna2 Uts2r Napepld Dbn1 Lepr Vps35 Ghrhr Nlgn1 Chrnb2 Rag1 Npy2r
Pyy Ahr Agrp Sgip1 Ucn
